Organism: Homo sapiens
Source: DSigDB
Evidence: kinase inhibitor profiling, Roche panel

Targets (6):
- AURKB (aurora kinase B): Ki 7.94328 nM
- NLK (nemo like kinase): Ki 3.98107 nM
- RET (ret proto-oncogene): Ki 7.94328 nM
- RPS6KB1 (ribosomal protein S6 kinase B1): Ki 7.94328 nM
- HIPK4 (homeodomain interacting protein kinase 4): Ki 12.5893 nM
- FLT1 (fms related receptor tyrosine kinase 1): Ki 0.398107 nM

Compound: Kinome_2199
